Disease: autosomal dominant intellectual developmental disorder 74
Species: Homo sapiens
Database: Alliance of Genome Resources disease annotations
Description: An autosomal dominant intellectual developmental disorder characterized by global developmental delay, including delay of gross and fine motor skills and speech delay, and variable subtle dysmorphic facial features that has material basis in heterozygous mutation in the HNRNPC gene on chromosome 14q11.
Identifier: DOID:0061047
Synonyms: MRD74
Parent terms: is a autosomal dominant intellectual developmental disorder
Evidence codes: IAGP association of genotype and phenotype

Associated genes (1):
- HNRNPC (heterogeneous nuclear ribonucleoprotein C): implicated, IAGP
